Organism: Sus scrofa
Source: Gene Ontology annotations
Aspect: biological process
Evidence codes: IBA biological aspect of ancestor; IEA electronic annotation

Genes annotated directly (1):
- SYNE2: involved in, IBA; IEA

Genes annotated directly: involved in, IBA (10):
SYNE3, LMNA, DCTN1, TACC1, TACC2, DYNC1H1, A0A5G2R996, A0A5G2QZ41, LMNB1, CLMN

Further genes annotated to more specific terms (14):
DCTN6 TMEM201 ACTR1B CAPZA1 PCM1 CAPZB DCTN5 ACTR10 ACTR1A DCTN3 DCTN4 ACTB SUN1 DCTN2

GO term: nuclear migration
The directed movement of the nucleus to a specific location within a cell.
Identifier: GO:0007097
Synonyms: establishment of position of nucleus; nuclear movement; nuclear positioning; nucleus migration; nucleus positioning; positioning of nucleus
Parent terms: is a intracellular transport; is a nucleus localization; is a establishment of organelle localization
Child terms with annotated genes: interkinetic nuclear migration (1); nuclear migration along microtubule (14)
